PMC5131312-srep38063-s2.xls-ST12-Unnamed 6 KLF6
Homo sapiens, Enrichr library Rummagene transcription factors

Study: PMC5131312
Set type: gene sets mined from supplementary tables of open-access papers
Resource: https://rummagene.com/

Genes (78):
- ADGRE2 (adhesion G protein-coupled receptor E2)
- ADGRE5 (adhesion G protein-coupled receptor E5)
- ANO5 (anoctamin 5)
- ASPNAT (aspartate N-acetyltransferase)
- ATP1B2 (ATPase Na+/K+ transporting subunit beta 2)
- ATP5MG (ATP synthase membrane subunit g)
- ATP5MGL (ATP synthase membrane subunit g like)
- BCO2 (beta-carotene oxygenase 2)
- CAPN6 (calpain 6)
- CARD10 (caspase recruitment domain family member 10)
- CBLN3 (cerebellin 3 precursor)
- CCDC152 (coiled-coil domain containing 152)
- CDH5 (cadherin 5)
- CFAP44 (cilia and flagella associated protein 44)
- CRMP1 (collapsin response mediator protein 1)
- CX3CL1 (C-X3-C motif chemokine ligand 1)
- CXCL12 (C-X-C motif chemokine ligand 12)
- DPEP1 (dipeptidase 1)
- ELAPOR2 (endosome-lysosome associated apoptosis and autophagy regulator family member 2)
- FAM135B (family with sequence similarity 135 member B)
- FRMPD4 (FERM and PDZ domain containing 4)
- FZD6 (frizzled class receptor 6)
- GIPC3 (GIPC PDZ domain containing family member 3)
- GPR17 (G protein-coupled receptor 17)
- GRID1 (glutamate ionotropic receptor delta type subunit 1)
- ICAM1 (intercellular adhesion molecule 1)
- IHH (Indian hedgehog signaling molecule)
- IL36R (interleukin 36 receptor)
- IRAK3 (interleukin 1 receptor associated kinase 3)
- JAKMIP3 (Janus kinase and microtubule interacting protein 3)
- KCNMB3 (potassium calcium-activated channel subfamily M regulatory beta subunit 3)
- KNG1 (kininogen 1)
- LAMA3 (laminin subunit alpha 3)
- LBP (lipopolysaccharide binding protein)
- LIMCH1 (LIM and calponin homology domains 1)
- LIPG (lipase G, endothelial type)
- MAP3K5 (mitogen-activated protein kinase kinase kinase 5)
- MARVELD3 (MARVEL domain containing 3)
- MAT1A (methionine adenosyltransferase 1A)
- MS4A2 (membrane spanning 4-domains A2)
- MYCN (MYCN proto-oncogene, bHLH transcription factor)
- MYL9 (myosin light chain 9)
- MYLK3 (myosin light chain kinase 3)
- NEURL1B (neuralized E3 ubiquitin protein ligase 1B)
- NFATC2 (nuclear factor of activated T cells 2)
- PCDH9 (protocadherin 9)
- PLS1 (plastin 1)
- POF1B (POF1B actin binding protein)
- PRLR (prolactin receptor)
- PTPN22 (protein tyrosine phosphatase non-receptor type 22)
- RAB39A (RAB39A, member RAS oncogene family)
- RASGRF1 (Ras protein specific guanine nucleotide releasing factor 1)
- RASSF4 (Ras association domain family member 4)
- RBM47 (RNA binding motif protein 47)
- RGCC (regulator of cell cycle)
- RRAGD (Ras related GTP binding D)
- RSPO4 (R-spondin 4)
- RUFY4 (RUN and FYVE domain containing 4)
- S100A14 (S100 calcium binding protein A14)
- SEMA3G (semaphorin 3G)
- SERPINB2 (serpin family B member 2)
- SGCE (sarcoglycan epsilon)
- SLC24A2 (solute carrier family 24 member 2)
- SOX5 (SRY-box transcription factor 5)
- SPATA13 (spermatogenesis associated 13)
- SPINT1 (serine peptidase inhibitor, Kunitz type 1)
- SSTR5 (somatostatin receptor 5)
- STAC2 (SH3 and cysteine rich domain 2)
- SYNPR (synaptoporin)
- TCIM (transcriptional and immune response regulator)
- TMEM181 (transmembrane protein 181)
- TMIGD1 (transmembrane and immunoglobulin domain containing 1)
- TP73 (tumor protein p73)
- TSPOAP1 (TSPO associated protein 1)
- TTYH3 (tweety family member 3)
- WAS (WASP actin nucleation promoting factor)
- YY2 (YY2 transcription factor)
- ZDBF2 (zinc finger DBF-type containing 2)
